Organism: Homo sapiens
Source: Harmonizome dataset DISEASES Text-mining Gene-Disease Association Evidence Scores
Set type: disease
Association: gene-disease associations from automated text-mining of biomedical literature
Measurement: association by text-mining

Genes (1090):
RNASE3 MS4A2 IL5 IL13 ADRB2 IL4 CD4 STAT6 ADAM33 EPX TSLP FLNC PDE4A CCL11 CCR3 CSF2 LTC4S ALOX5 NR3C1 TAC1 ORMDL3 GATA3 ICAM1 PTGDS MUC5B
CYSLTR1 IL4R PTGDR2 PCLAF CYSLTR2 CCL17 TNF NPS TGFB1 KNG1 IL1B FOXP3 RNASE2 NEUROD1 CXCL8 CHIA TBX21 SCGB1A1 ALB CD79A CCL13 NPSR1 TACR2 FLG IL9
CLCA1 VCAM1 TLR4 POMC HRH1 IL33R CCL24 MPO PHF11 CCL22 C5AR1 DPP10 CXCL10 GSDMB MMP9 FCER2 ITGA4 CCL2 TSPO CD86 ATP12A ATP4A CCL5 ITGAM LTB4R
CMA1 PTGDR HRH4 TLR2 FN1 IL10 CCL26 TACR1 TBXA2R HDAC2 MED28 FCER1A CRLF2 CCL3 TLR3 VIP NGF TIMP1 GSTP1 CCR8 PDC GSTM1 MYLK NELFCD IL17A
CD69 GSTA1 IL33 IL18R1 TLR9 SYK ACE ADAM8 ELANE F2RL1 CCR5 CTLA4 GSTA2 GSTA3 GSTA4 CD80 CXCR2 TRPV1 SCGB3A2 EDN1 JUN CD276 ADCY2 LEP PTPRN2
TLR7 PDE4D IL6 CCL7 PTGS2 CRP IL5RA SIGLEC8 TPT1 SELL PDCL TRPA1 IL2RA CHI3L1 ITK IL16 CD40 PTGS1 CLNK NOS2 CXCL1 SLC5A8 ALOX5AP NFKBIA GSTT4
GSTT1 CXCR3 TNFSF4 MINDY3 MME TNC HNMT SOD2 CCL20 ADH5 YBX2 TIMD4 ZPBP2 PLA2G1B SELE C3AR1 SPINK5 CPA3 MYD88 GPX1 PFN4 IL17RB IL18 GLCCI1 PPARG
CAT GPX4 CALCA ALOX15 IL2 F2 PFN1 HBA2 SFTPD GSDMA GPX5 IL3 CXCR1 CD1D BDNF STAT1 DERL1 LTA4H CCR1 RETNLB PFN2 MAPK8 BGLAP DECR1 LARS1
TLR10 CCL1 CCL8 NOD1 CCR2 LAG3 MBTPS1 PEF1 ZNF12 SELP IDO1 ARG1 CPA4 CXCL5 MAPK14 TPM1 BTNL2 IL13RA1 TLR6 STAT3 AKT1 PSMC6 DENND1B HLA-C MMP2
SOCS3 CHIT1 PCDH1 PTAFR HDAC9 SERPINA1 LTA IFNG PDE4B ITGAL SRC NPEPPS INS ARRB2 HLA-G CD19 LYN PPP1R12A CILK1 CREB1 PGF CFTR VCAN TLR1 CXCL2
CD40LG ORM1 MGAM EGFR NOS1 CARD17P SELPLG IL17RC GPR35 SMAD2 CD34 IL7R FOS RPS6KA5 MMP1 LOX LTF TNFRSF1A FBXO8 PLA2G4A CD68 CCL4 PDCD1LG2 CRHR1 CSN1S1
ANXA5 HMOX1 CD44 ITLN2 IRF1 MUC2 CCR7 MMP12 HLA-DPB1 GPR68 IL1A MPIG6B HPGDS SPDEF MIF LTB4R2 CHRM3 TCHH MARCKS SPRR2B CHRM2 JAK2 PER1 HRH2 SOCS5
IL1RN HSH2D MAPK3 SETDB2 CD63 ADA ACTG1 CKLF IRAK3 WAPL NFAT5 GGACT TFF2 WASHC2C MRC1 IL2RB IGHE PPP1R14A FKBP5 ACTB CXCL9 CCR6 NOS3 LAP3 PPBP
NTF3 AHR ALPL COL6A5 RORA ALPG ALPP CISH ADAT3 SERPINE1 FGF2 ARG2 AREG IL17F NPPA PTGER4 VDR DCN PTGER3 TNFRSF18 CTSG TBXAS1 LY96 VEGFA IFNA1
PLA2G10 HDC ADORA1 FPR2 IL9R PIK3CG ARRB1 RETN FOXA2 ORAI1 CASP3 MEFV CCL18 KAT8 PER2 SLC26A4 PDE7A HLA-DQB3 HMGB1 CLC LAT NOD2 CDIP1 TNFRSF1B PF4
NR1I2 OR10T2 EDNRA ZNF71 TPSD1 RENBP PTGER2 KCNMA1 BGN IL31 IKBKB ITGB2 HLA-DRB1 SMAD7 PIK3CD KLK1 TLR8 CDH1 STAT4 ADORA3 OXER1 PRSS30P ADRB1 CYP3A4 STIM1
EBI3 LGALS14 KIDINS220 NCF4 MGST1 IL19 CD83 JAK1 CX3CR1 CXCL11 RAD50 PTGES HHAT SLPI COL26A1 LYZ CALM3 GC CALM2 PRTN3 HBEGF CRH ITGA2 SMAD3 CD38
CALM1 HP BTK HPR TACR3 ADO ICOSLG CADM1 ALK TRPM8 LRRC32 CTSS CD48 GUSB HLA-DQA1 ANXA1 NDUFS4 IRAK2 OR2AG1 IRF3 PIK3CB TMEM45A ATAD3A APPL1 PRRC2A
FAM13A NLRP3 CX3CL1 MGST2 GFRA4 LGALS9 CCN2 KITLG KCNN4 NGFR TXN KAT5 TGFB2 EED IRF4 S100A8 POSTN DNAH8 PKDCC CHRM1 OR4F29 CYP1A2 PPIG AGR2 PTGER1
SPP1 IPO13 RASGRP4 RIGI LGALS3 EPHX1 YY1 MUC7 IGF1 PLPP6 ANGPT1 LPO SLC25A20 SART1 CYP2R1 TOLLIP CDC42EP5 EGR1 ANK1 TNFRSF14 CAV1 TRPC1 IFNGR1 CAMP ORMDL2
PPARGC1B HSPA4 TSC22D3 BATF MUCL3 CDHR3 UBQLN4 CACNG6 FAM181A ANKEF1 SMAP2 HLA-DRB4 PC NTF4 TIMP2 DPT PLG RELA JAK3 TAGLN AQP5 ADORA2B OCLN FYN ODAD4
BPIFB1 RAP1GAP2 GLRA4 CCDC69 SKIDA1 SLC22A15 ZSCAN31 PARP1 CDC42EP2 ADGRA1 HLA-DRB5 PPP1R12B PDE5A ELP2 FFAR2 PPARA PSMD3 MMP14 GGTLC2 OSTC INPP4A ALOX12 ZFP30 IGLV2-14 PI3
GNLY FASLG SLC35E2B PCNA ANKRD42 ACSL3 RLN3 DCBLD2 SIGLEC14 IARS1 NMUR1 TRPV4 PNMT SERPINB2 INPP5D GGT5 GSTO2 PLA2G7 ORMDL1 PLAU INTS11 ITGAE CD9 C1orf167 SPHK1
PLA2G2A OR52J3 NFATC2 NMUR2 BCHE RAC3 UBE3C FPR1 CCL27 BTLA IFNGR2 SMTNL1 LCN1 RAC1 ADAMTS12 S1PR2 GZMB CXCL12 IL1R1 CD1C GAPDH HSPD1 MAGEC3 SIGIRR PTGIR
LOXL1 TLR5 CD209 REXO1L1P IRF7 FGFBP2 NAAA P2RY6 FCGR2B GSR RAC2 MMP25 CDH26 CCL15 GPANK1 FOXA3 POLK NTS ADAM17 PM20D1 BAX EIF2AK3 EPHA4 CTNNA3 KCNE4
GPR65 CSF2RA HMOX2 ZHX2 NDUFS7 SERPINA2 SFTPA1 AIRE FOXJ1 RFNG A2M LELP1 POM121L2 HLA-DMA NIBAN1 RAG2 AGER HLA-DQA2 TNFSF10 ZFPM1 CNKSR3 P2RY12 HAND1 CCND1 CASP8
EHF MYH11 CPN1 NR1D2 PLCB1 CORT IL1R2 PYHIN1 IL27RA LCK SLCO2B1 IKZF3 THBD ADSS2 ANG MLX HLA-DQB1 PER3 USP38 HAS2 STAC3 FKBP4 ERO1B MBL2 PRF1
PRSS21 NPY CP HBA1 RXFP4 FBXW2 SHE FLNA AKR1B1 CTSC CRTAM BDKRB2 COMMD10 MGST3 RNASEH2A MAP2K1 MMP8 MMP7 TNS1 TF HDAC1 ADCY9 IL22 IL12B FCER1G
CPTP TJP1 PXYLP1 WDR46 GRP NPR1 GZMA SCP2 SPRY1 CACNA1G RGS5 CHRNA4 PDE4C HRH3 GCAT HLA-A LILRB4 PTER MAPK1 SPHK2 LUM TPST1 FGF10 ALDH2 DTD1
VIPR1 PRG3 KEAP1 HIF1A F9 FGD1 XCL1 PRKCA C5 CYP24A1 ARHGEF16 KLRB1 ITLN1 ATF6B RXFP3 LTB DEXI ICAM3 EXOSC1 MED8 WASF3 CFP TES ATPAF1 TTC6
SEMA4A CDIPT GUCA2B S100A9 LRBA OR10K2 CTNNAL1 PI15 CLCN6 TRIM26 MS4A3 HYAL1 FABP9 FANK1 DNASE1 USF2 SNRPD1 FGF1 MED18 OXGR1 IL7 NUDT3 DHRS2 AOAH ACTA1
ADORA2A MAPK9 TNFSF13B LST1 DPP8 CCL4L2 FXYD5 HNRNPA0 GUCY2C CLTA ENPP2 CCR4 SLC75A1 F3 NCEH1 CCL4L1 PRMT2 P2RY2 MED6 TRIM37 NCBP1 SEBOX EPRS1 NAT2 SH3BP5
DUOXA1 IGLV2-8 LRFN1 IFNL2 NADK CREBBP PNOC VAMP7 IFNA5 IFNL1 HBE1 CSN3 TM6SF1 MMP3 SSH1 GSTM2 SFSWAP FLAD1 CLPS PTPRD CXCL6 DUOX1 CCL19 SPI1 S1PR1
MID1 MED22 NFE2L2 APOA1 ASCL3 SPATS2L FCGR1BP SRR SERPINB1 TGM2 PDGFRA SFTA3 POFUT1 STAG2 CLEC6A LATS2 C4A SRF GCG SYNPO2 LRFN2 MIR187 GNAS ACP3 MUC4
TPSG1 ICAM2 SP6 CYP2C9 DOCK11 NKX1-1 LBP SFTPC CLCN3 ADRA1B DUOX2 TMEM11 DEFB4A CCN4 IL12RB1 NCAM1 ELP5 RHO ZNF101 PDGFB GPR17 NOTCH1 RGS2 MAD2L2 NDUFB9
GGT1 IKBKE REN LY86 PIDD1 OSM CR1 SIK1 REL TRPC5 NPAS3 EDNRB SLC22A3 SARS1 CXCR4 PPIA ARL6IP5 SMARCA2 NFKBIB SULT2A1 GOT2 VPS25 EOMES TBC1D23 PIK3C2A
TP63 THEM4 NPW FCGRT GATA2 IRAK4 AVP CYFIP2 ADH1B PRKD1 ACAA1 ADCYAP1R1 RORC SCIN RCBTB1 CASS4 FILIP1 ATRN HSD11B2 AURKAIP1 SEC14L3 PLXND1 MYO5C KCNS3 LCP2
PTPN11 CXCR5 NDFIP2 ADRA1D RBP7 CFL1 LPAR2 CCL14 TFRC SELENOS CCL21 TXK GNAQ POMP IGFBP3 TGFBR1 FLT1 PIGR SLC30A4 HTR4 SPG7 TNFSF8 ENO1 IL22RA1 IGHG1
COL22A1 RGS7BP TYK2 SPMIP6 PLAUR MUC1 TMPRSS11D SPRED1 FST ELF5 CYP2D7 MAPK8IP3 TAC4 CMKLR1 SERPINA4 TRAF6 MIR21 CDKN1C CPEB1 ADIPOR1 ZFYVE9 TAS2R14 CPE TLE4 DPF2
LEPR COX5A DEGS1 KCNK15 AADACL3 TRPC3 TRPV2 HYAL2 H4C3 H4C2 H4C1 H4C6 H4C5 H4C4 H4C12 H4C11 H4C9 H4C8 H4C15 LILRB1 H4C14 AICDA CYP2D6 H4C13 H4C16
DEFA1B DEFA1 RPS6KB1 CST4 FBXO17 RPIA ETS1 MED14 CTH CTRL PDE1C C1QBP HRAS PRDX1 NDUFS2 PTGFR RND1 ADAM2 RING1 STAB2 AMY2A SYNE2 WDFY2 MFNG IGHV3-9
NDST1 DDX39B GZMK A1BG YTHDC1 PTPRE CPB2 KPNA4 GIMAP4 SERPINB11 P3H2 ABR IFI6 MAS1 KPNA3 FCAR EPCAM RHOA PLA2G4C SLC7A1 NVL RIPK2 IL10RA RFX1 CHML
BATF3 TRIM46 KRT18 LMTK2 HIVEP2 CYGB PGAP3 CBLIF NFIL3 LFNG NFKBIL1 ICAM4 UNC119 CD59 PTPRC SNX9 NOX3 F8 PDE7B PLAC1 SLC11A1 TNFSF13 DOCK1 PFDN4 PARP14
CLEC7A UBA52 LRPAP1 CD226 DLL4 KCNIP4 SLC7A7 CEACAM8 DNMT3B ZBTB32 FER VIPR2 TNFSF9 ITGAD USO1

Set: asthma
A chronic respiratory disease manifested as difficulty breathing due to the narrowing of bronchial passageways.. Tendency of the smooth muscle of the tracheobronchial tree to contract more intensely in response to a given stimulus than it does in the response seen in normal individuals. This condition is present in virtually all symptomatic patients with asthma. The most prominent manifestation of this smooth muscle contraction is a decrease in airway caliber that can be readily measured in the pulmonary function laboratory.|A form of bronchial disorder with three distinct components: airway hyper-responsiveness (RESPIRATORY HYPERSENSITIVITY), airway INFLAMMATION, and intermittent AIRWAY OBSTRUCTION. It is characterized by spasmodic contraction of airway smooth muscle, WHEEZING, and dyspnea (DYSPNEA, PAROXYSMAL).|A bronchial disease that is characterized by chronic inflammation and narrowing of the airways, which is caused by a combination of environmental and genetic factors resulting in recurring periods of wheezing (a whistling sound while breathing), chest tightness, shortness of breath, mucus production and coughing. The symptoms appear due to a variety of triggers such as allergens, irritants, respiratory infections, weather changes, excercise, stress, reflux disease, medications, foods and emotional anxiety. (Experimental Factor Ontology, EFO_0000270)
